Set: MP:0008568 abnormal interleukin secretion
Species: Mus musculus
Database: Enrichr library MGI Mammalian Phenotype 2017
Set type: genes associated with a phenotype

Genes (35):
- Rnf128 (ring finger protein 128)
- Dusp10 (dual specificity phosphatase 10)
- Tnfsf13 (tumor necrosis factor (ligand) superfamily, member 13)
- Stim1 (stromal interaction molecule 1)
- Il13 (interleukin 13)
- Hif1a (hypoxia inducible factor 1, alpha subunit)
- Il15 (interleukin 15)
- CMAHP
- Cacnb4 (calcium channel, voltage-dependent, beta 4 subunit)
- Nfil3 (nuclear factor, interleukin 3, regulated)
- Il17b (interleukin 17B)
- Stat6 (signal transducer and activator of transcription 6)
- Mmp13 (matrix metallopeptidase 13)
- Map4k3 (mitogen-activated protein kinase kinase kinase kinase 3)
- Efs (embryonal Fyn-associated substrate)
- Clec4n (C-type lectin domain family 4, member n)
- Ccr6 (C-C motif chemokine receptor 6)
- Adam17 (a disintegrin and metallopeptidase domain 17)
- Cacnb3 (calcium channel, voltage-dependent, beta 3 subunit)
- Sigirr (single immunoglobulin and toll-interleukin 1 receptor (TIR) domain)
- Tslp (thymic stromal lymphopoietin)
- Tlr2 (toll-like receptor 2)
- Il17ra (interleukin 17 receptor A)
- Ctss (cathepsin S)
- Il17rb (interleukin 17 receptor B)
- Timd2 (T cell immunoglobulin and mucin domain containing 2)
- Nfatc2ip (nuclear factor of activated T cells, cytoplasmic, calcineurin dependent 2 interacting protein)
- Nfatc2 (nuclear factor of activated T cells, cytoplasmic, calcineurin dependent 2)
- Fbn1 (fibrillin 1)
- Il1rl1 (interleukin 1 receptor-like 1)
- Icosl (icos ligand)
- Cd300lf (CD300 molecule like family member F)
- Cd274 (CD274 antigen)
- Cd44 (CD44 antigen)
- Krt1 (keratin 1)
